# cellular response to nerve growth factor stimulus (GO:1990090)

Organism: Danio rerio
Source: FishEnrichr library GO Biological Process 2018
Set type: genes annotated to a Gene Ontology biological process

Genes (11):
bdnf kidins220a kidins220b ngfa ngfb ntf3 ntrk1 ntrk2a ntrk2b ntrk3a ntrk3b
